Organism: Homo sapiens
Source: DrugCentral

Targets (4):
- CTSD (cathepsin D): pIC50 8.93; enzyme
- OPRD1 (opioid receptor delta 1): pIC50 5.55; gpcr
- ADAM9 (ADAM metallopeptidase domain 9): pIC50 7.25; enzyme
- CTSE (cathepsin E): pIC50 8.78; enzyme

Compound: chlorambucil
